Organism: Homo sapiens
Source: Probes & Drugs

Targets (4):
- GRIA1 (glutamate ionotropic receptor AMPA type subunit 1): biochemical pActivity 6.2
- GRIA2 (glutamate ionotropic receptor AMPA type subunit 2): biochemical pActivity 6.2
- GRIA3 (glutamate ionotropic receptor AMPA type subunit 3): biochemical pActivity 6.2
- GRIA4 (glutamate ionotropic receptor AMPA type subunit 4): biochemical pActivity 6.2

Compound: THIO-ATPA
